Organism: Homo sapiens
Source: Harmonizome dataset HMDB Metabolites of Enzymes
Set type: metabolite
Association: protein-metabolite associations by manual literature curation
Measurement: association by literature curation

Genes (34):
APOA1, APOA4, APOA5, APOB, APOC3, APOE, CD36, CEL, CES1, CETP, CPT1A, CPT1B, CPT2, DGAT1, DGAT2, LIPA, LIPC, LIPE, LIPF, LIPG, LPL, MGLL, MOGAT1, MOGAT2, MOGAT3,
MTTP, P4HB, PLB1, PNLIP, PNLIPRP1, PNLIPRP2, PNPLA3, PNPLA4, SLC27A1

Set: TG(20:4(8Z,11Z,14Z,17Z)/18:4(6Z,9Z,12Z,15Z)/22:6(4Z,7Z,10Z,13Z,16Z,19Z))
Link: http://www.hmdb.ca/metabolites/HMDB55659
